Organism: Homo sapiens
Source: ChEA3 tissue library, liver
Content: genes co-expressed with the factor in samples of this tissue

Co-expressed genes (300):
WSCD2, WNK3, DPY19L2P1, RP11-107K17.2, BMP2K, CRYBA4, KIT, IFNK, RAPGEF2, TAFA2, PPIP5K2, SIGLEC6, SACK1A, QTRT1P1, ASIC4, SYCP2L, TFRC, USP24, ALS2, LXN, PHF6, NBAS, H1-4, KCNH2, TRIM67,
DPRXP1, PRG2, ATP11B, H1-3, ITGA4, KBTBD8, RSL24D1P8, H1-2, ANK1, SHLD2P2, RHAG, SOFU1, TAF4B, COL6A5, IL9R, H2AC18, EPS15, ITM2BP1, RP11-20B24.3, SPN, H2BC27P, AC002366.3, H1-5, JARID2, HPGDS,
COX6CP13, CFAP77, ZGRF1, RP11-549L6.2, DNAJC6, AMMECR1, MAS1LP1, CLCN3, OSBPL8, SLC25A21, ATP6V0A2, RP11-10L12.2, HMGB1P30, USP15, H4C5, RP4-814D15.1, RP11-506H20.2, H2BC14, RP11-536P16.5, SPTA1, NUDT4, RP11-575G13.2, CTB-78O21.1, RP11-432B6.1, GAB1,
H3C4, CEP152, MAS1L, RP11-255A11.4, AP004290.1, GPR52, OR2AT4, RP11-474L11.5, RNF144A, VWA5A, RPS29P22, RFESD, PISD, ZNF850, CA8, AC005477.1, HMGB3P27, ADD2, NDUFA5P2, GCM2, SLC25A37, UBR1, RP11-631M21.7, GBGT1, PRG3,
RPL27P12, RP11-65B23.5, CELA2B, TAS2R46, RP11-224O19.4, NRSN1, RP11-712B9.6, HSPE1P13, AC159540.14, PIKFYVE, SACK1F, HBS1L, ASCC3, SPTB, RP11-797J4.1, RP11-477L16.2, GUCY2F, LDB1, H2AC21, H4C11, MMS22L, TAS2R63P, RIF1, BRCA2, RP11-174F8.1,
ZNF551, RP11-673D15.7, MDN1, APOL4, RP13-228J13.6, AGPAT5, LRBA, CPA3, BTRC, PIP5K1B, HMGB3P16, LMO2, FNIP1, AC002543.2, EPB41, RP11-203L2.3, MGAT3, RANBP2, DCP2, AC073850.6, DDX18P5, CTD-2381F24.1, RPL39P26, SLC25A14P1, HLTF,
AP004289.2, GAD1, TAS2R64P, PLCG2, AKAP4, AC004381.6, CEP350, HBG2, SENP6, RP11-177N22.2, RP11-381E24.4, HBBP1, CHMP1B2P, GALC, SGO1P1, KNOP1P2, KIF5A, GAPVD1, SNX18P7, SDHCP3, BACH1, POFUT3, ERFE, RP11-430C7.2, ZNF730,
DHX9, ST8SIA6, RP5-1170D6.1, ATP5MGP7, SNRPGP18, ZNF175, DMXL1, H2BC26, ZNF451, DCAF13P3, RP11-72K17.2, USP32, RP11-32P22.1, ZNF8-ERVK3-1, RP13-228J13.8, YOD1, KLHDC8A, AFF1, FCF1P5, XPO4, LIN28B, RP11-95I19.1, MED23, RAD1P2, TANC1,
MTREX, NTRK1, AFG2A, PHB1P2, OR10Z1, TAS2R30, GCSAML, CTD-2566J3.2, DDX52, RP11-209D20.2, DPY19L2, TMED8, CENPUP1, BNIP3P38, HMGB3P14, MTHFR, CENPE, RYKP1, IARS1, USP44, H3C11, ANKRD27, RP11-673D15.9, MFHAS1, ANKRD18B,
H2BC9, KATNBL1P3, TAS2R18P, RP11-293A21.2, RP11-95I19.2, POLQ, HSPD1P11, KEL, VPS13A, CARNMT1, KCTD9P1, FAR1, CENPC, KREMEN1, ARMC8, ATP5MFP1, SMARCAD1, RBPMSLP, NUDT4B, NUDT4P2, CLASP2, DUTP7, RP11-454L9.2, GS1-165B14.2, PDS5A,
UBAC1, ATP6V1G1P6, AC069063.1, FANCD2, OR8G3, MYBPC2, CELA2A, EPX, RP11-278C7.2, CTHRC1P1, MTMR8, UROS, RP11-673E1.3, OR2X1P, CSNK1G2P1, WDHD1, RBM15, RP5-916O11.3, ICAM4, SP4, TRIM59, BLM, ARL4A, XK, HMGN1P8,
PRR14L, IREB2, CD36, ERI1, SLC39A10, DCUN1D1, CPOX, RPSAP13, NPAT, MYO9A, EIF3A, N4BP2, GSTCD, AC007919.19, CNRIP1, CTC-470E21.1, TGS1, RP11-481A20.10, RP11-46I1.2, RP11-3K24.3, MAPK14, RP11-420A21.1, ZNF518B, FBXO5, AC064850.4

Transcription factor: ESRRG (estrogen related receptor gamma)
